Organism: Homo sapiens
Source: Gene Ontology annotations
Aspect: biological process
Evidence codes: IDA direct assay

Genes annotated directly (1):
- PLLP (plasmolipin): involved in, IDA PMID:34999972

Further genes annotated to more specific terms (1):
LRP1

GO term: regulation of transcytosis
Any process that modulates the frequency, rate or extent of transcytosis.
Identifier: GO:1904298
Parent terms: is a regulation of multicellular organismal process; is a regulation of vesicle-mediated transport
Regulates: regulates transcytosis
Child terms with annotated genes: positive regulation of transcytosis (1)
